Gene list: GOBP_NEGATIVE_REGULATION_OF_RAS_PROTEIN_SIGNAL_TRANSDUCTION
Species: Homo sapiens
Database: MSigDB 2026.2.Hs, GO biological process
Description: negative regulation of Ras protein signal transduction
Exact source: GO:0046580

Members (23):
- WNT4 (Wnt family member 4)
- SPRY4 (sprouty RTK signaling antagonist 4)
- SPRY1 (sprouty RTK signaling antagonist 1)
- SPRY2 (sprouty RTK signaling antagonist 2)
- FBP1 (fructose-bisphosphatase 1)
- EPHB2 (EPH receptor B2)
- MAPKAP1 (MAPK associated protein 1)
- PPP2CB (protein phosphatase 2 catalytic subunit beta)
- RASAL3 (RAS protein activator like 3)
- NUP62 (nucleoporin 62)
- STAMBP (STAM binding protein)
- RASA3 (RAS p21 protein activator 3)
- SPRY3 (sprouty RTK signaling antagonist 3)
- RASAL1 (RAS protein activator like 1)
- RASA4B (RAS p21 protein activator 4B)
- LZTR1 (leucine zipper like post translational regulator 1)
- MFN2 (mitofusin 2)
- RASA4 (RAS p21 protein activator 4)
- SYNGAP1 (synaptic Ras GTPase activating protein 1)
- TGFB2 (transforming growth factor beta 2)
- RASA2 (RAS p21 protein activator 2)
- CTBP1 (C-terminal binding protein 1)
- DAB2IP (DAB2 interacting protein)
